# myeloid leukemia cell

Organism: Homo sapiens
Source: Harmonizome dataset TISSUES Curated Tissue Protein Expression Evidence Scores
Set type: tissue
Association: protein-tissue associations by integrating evidence from manual literature curation
Measurement: association by literature curation

A malignant neoplasm of blood-forming tissues; marked by proliferation of myelocytes and their presence in the blood. (BRENDA Tissue and Enzyme Source Ontology, BTO_0001056)

Genes (64):
- ACOT13 (acyl-CoA thioesterase 13)
- BCAP31 (B cell receptor associated protein 31)
- BIRC5 (baculoviral IAP repeat containing 5)
- CACYBP (calcyclin binding protein)
- CCDC85B (coiled-coil domain containing 85B)
- CD14 (CD14 molecule)
- CD33 (CD33 molecule)
- CD44 (CD44 molecule (IN blood group))
- CEP70 (centrosomal protein 70)
- CHMP5 (charged multivesicular body protein 5)
- CKS1B (CDC28 protein kinase regulatory subunit 1B)
- CLCN6 (Cl-/H+ antiporter 6)
- CXCL8 (C-X-C motif chemokine ligand 8)
- DESI2 (desumoylating isopeptidase 2)
- DHX32 (DEAH-box helicase 32 (putative))
- DMTF1 (cyclin D binding myb like transcription factor 1)
- DYRK1A (dual specificity tyrosine phosphorylation regulated kinase 1A)
- EGLN1 (egl-9 family hypoxia inducible factor 1)
- ELF2 (E74 like ETS transcription factor 2)
- FOXD3 (forkhead box D3)
- GOPC (golgi associated PDZ and coiled-coil motif containing)
- HAUS1 (HAUS augmin like complex subunit 1)
- HHEX (hematopoietically expressed homeobox)
- HMGN3 (high mobility group nucleosomal binding domain 3)
- HSDL1 (hydroxysteroid dehydrogenase like 1)
- HTATSF1 (HIV-1 Tat specific factor 1)
- IER2 (immediate early response 2)
- IL4R (interleukin 4 receptor)
- LGALS1 (galectin 1)
- LY6E (lymphocyte antigen 6 family member E)
- LYAR (Ly1 antibody reactive)
- MAGEC2 (MAGE family member C2)
- MCL1 (MCL1 apoptosis regulator, BCL2 family member)
- MCM7 (minichromosome maintenance complex component 7)
- MGAT1 (alpha-1,3-mannosyl-glycoprotein 2-beta-N-acetylglucosaminyltransferase)
- MLST8 (MTOR associated protein MLST8)
- MLX (MAX dimerization protein MLX)
- MPC1 (mitochondrial pyruvate carrier 1)
- MRPL16 (mitochondrial ribosomal protein L16)
- MYC (MYC proto-oncogene, bHLH transcription factor)
- NFE2L2 (NFE2 like bZIP transcription factor 2)
- NFU1 (NFU1 iron-sulfur cluster scaffold)
- NUF2 (NUF2 component of NDC80 kinetochore complex)
- OS9 (OS9 endoplasmic reticulum lectin)
- P2RY11 (purinergic receptor P2Y11)
- PHACTR3 (phosphatase and actin regulator 3)
- POMP (proteasome maturation protein)
- PPAN-P2RY11 (PPAN-P2RY11 readthrough)
- PRG2 (proteoglycan 2, pro eosinophil major basic protein)
- PTPMT1 (protein tyrosine phosphatase mitochondrial 1)
- SAP30L (SAP30 like)
- SCARB1 (scavenger receptor class B member 1)
- SF1 (splicing factor 1)
- SMAD2 (SMAD family member 2)
- SOCS1 (suppressor of cytokine signaling 1)
- SSU72 (SSU72 homolog, RNA polymerase II CTD phosphatase)
- TFR2 (transferrin receptor 2)
- TMCO1 (transmembrane and coiled-coil domains 1)
- TOMM22 (translocase of outer mitochondrial membrane 22)
- TP53BP1 (tumor protein p53 binding protein 1)
- TRPM2 (transient receptor potential cation channel subfamily M member 2)
- VASP (vasodilator stimulated phosphoprotein)
- XPO1 (exportin 1)
- ZNF706 (zinc finger protein 706)
